# protein deneddylation

Organism: Sus scrofa
Source: Gene Ontology annotations
Aspect: biological process
Evidence codes: IBA biological aspect of ancestor; IEA electronic annotation; ISS sequence or structural similarity

The removal of a ubiquitin-like protein of the NEDD8 type from a protein.

Genes annotated directly (5):
- COPS2 (COP9 signalosome subunit 2): involved in, IBA; IEA
- COPS4 (COP9 signalosome subunit 4): involved in, ISS; IEA
- GPS1 (G protein pathway suppressor 1): involved in, IBA; IEA
- LOC106506400 (COP9 signalosome complex subunit 7b): involved in, IBA; IEA
- SENP8 (SUMO peptidase family member, NEDD8 specific): involved in, IBA

Genes annotated directly: involved in, IEA (4):
- COPS7A (COP9 signalosome subunit 7A)
- COPS5 (COP9 signalosome subunit 5)
- COPS8 (COP9 signalosome subunit 8)
- COPS6 (COP9 signalosome subunit 6)

Identifier: GO:0000338
Parent terms: is a protein modification by small protein removal
